regulation of vacuole organization
Homo sapiens, Harmonizome dataset GO Biological Process Annotations

Any process that modulates the frequency, rate or extent of a process involved in the formation, arrangement of constituent parts, or disassembly of a vacuole. (Gene Ontology, GO_0044088)

Link: http://amigo.geneontology.org/amigo/term/GO:0044088
Set type: biological process
Association: gene-biological process associations from curated gene annotations
Measurement: association by literature curation

Genes (18):
- RNF5 (ring finger protein 5)
- CHMP4B (charged multivesicular body protein 4B)
- ELAPOR1 (endosome-lysosome associated apoptosis and autophagy regulator 1)
- IFT20 (intraflagellar transport 20)
- MTM1 (myotubularin 1)
- IFT88 (intraflagellar transport 88)
- RALB (RAS like proto-oncogene B)
- RAB33A (RAB33A, member RAS oncogene family)
- AMBRA1 (autophagy and beclin 1 regulator 1)
- RAB1B (RAB1B, member RAS oncogene family)
- SCFD1 (sec1 family domain containing 1)
- VPS16 (VPS16 core subunit of CORVET and HOPS complexes)
- RAB7A (RAB7A, member RAS oncogene family)
- TBC1D25 (TBC1 domain family member 25)
- PINK1 (PTEN induced kinase 1)
- RAB33B (RAB33B, member RAS oncogene family)
- CHMP4A (charged multivesicular body protein 4A)
- TBC1D14 (TBC1 domain family member 14)
